GO0004629 phospholipase c activity
Homo sapiens, miEAA, miRWalk GO mature

microRNAs (17):
hsa-let-7b-5p hsa-miR-335-5p hsa-miR-192-5p hsa-let-7e-5p hsa-miR-1-3p hsa-miR-215-5p hsa-miR-197-3p hsa-miR-16-5p hsa-miR-1914-3p hsa-miR-34a-5p hsa-miR-7-5p hsa-miR-26b-5p hsa-miR-9-5p hsa-miR-296-3p hsa-miR-744-3p hsa-miR-98-5p hsa-miR-92a-3p
